# MP_ABNORMAL_NASAL_MUCOSA_MORPHOLOGY

Organism: Mus musculus
Source: MSigDB 2026.2.Mm, Mammalian Phenotype Ontology

any structural anomaly of the mucous membrane that lines the nasal cavity

Members (13):
Tnfrsf11a, Cdk13, Dlx5, Fgf10, Gmnc, Gnptab, Sec23b, Cftr, Crk, Tfcp2l1, Eda, Gsc, Fgfr2

Exact source: MP:0002238
